Disease: combined oxidative phosphorylation deficiency 23
Species: Xenopus tropicalis
Database: Alliance of Genome Resources disease annotations
Description: A combined oxidative phosphorylation deficiency characterized by early childhood onset of hypertrophic cardiomyopathy and/or neurologic symptoms, including hypotonia and delayed psychomotor development that has material basis in homozygous or compound heterozygous mutation in the GTPBP3 gene on chromosome 19p13.11.
Identifier: DOID:0111500
Synonyms: COMBINED OXIDATIVE PHOSPHORYLATION DEFECT TYPE 23; COXPD23; GTPBP3-related condition; GTPBP3-RELATED DISORDERS
Parent terms: is a autosomal recessive disease; is a combined oxidative phosphorylation deficiency
Evidence codes: IEA electronic annotation

Associated genes (1):
- gtpbp3 (GTP binding protein 3, mitochondrial): implicated via orthology, IEA based on GTPBP3 (Hsa)
